antigen processing and presentation of exogenous peptide antigen via MHC class I
Homo sapiens, Gene Ontology annotations

The process in which an antigen-presenting cell expresses a peptide antigen of exogenous origin on its cell surface in association with an MHC class I protein complex. The peptide antigen is typically, but not always, processed from a whole protein. Class I here refers to classical class I molecules.

Identifier: GO:0042590
Synonyms: antigen presentation, exogenous antigen via major histocompatibility complex class I; antigen presentation, exogenous antigen via MHC class I; exogenous peptide antigen processing and presentation via MHC class I
Parent terms: is a antigen processing and presentation of peptide antigen via MHC class I; is a antigen processing and presentation of exogenous peptide antigen
Child terms with annotated genes: antigen processing and presentation of exogenous peptide antigen via MHC class I, TAP-dependent (2); antigen processing and presentation of exogenous peptide antigen via MHC class I, TAP-independent (1)
Aspect: biological process
Evidence codes: IBA biological aspect of ancestor; IDA direct assay; IEA electronic annotation; ISS sequence or structural similarity

Genes annotated directly (5):
- IFI30 (IFI30 lysosomal thiol reductase): involved in, ISS; IEA
- MFSD6 (major facilitator superfamily domain containing 6): involved in, IBA
- CLEC4A (C-type lectin domain family 4 member A): involved in, IDA PMID:20530286
- MPEG1 (macrophage expressed 1): involved in, ISS; ISS PMID:37347855
- HLA-A (major histocompatibility complex, class I, A): involved in, IDA PMID:12138174; IDA PMID:7504010

Further genes annotated to more specific terms (3):
- LNPEP (leucyl and cystinyl aminopeptidase)
- IKBKB (inhibitor of nuclear factor kappa B kinase subunit beta)
- PSMB10 (proteasome 20S subunit beta 10)
